Organism: Homo sapiens
Source: Rat Genome Database Pathway Ontology annotations
Evidence codes: IEA electronic annotation; TAS traceable author statement

Genes annotated directly (114):
- AAR2 (AAR2 splicing factor): TAS PMID:23592432
- AQR (aquarius intron-binding spliceosomal factor): TAS PMID:23742842; IEA from KEGG
- BCAS2 (BCAS2 pre-mRNA processing factor): TAS PMID:23742842; IEA from KEGG
- BUD31: TAS PMID:23742842; IEA from KEGG
- CCDC12 (coiled-coil domain containing 12): TAS PMID:23742842; IEA from KEGG
- CDC5L (cell division cycle 5 like): TAS PMID:23742842; IEA from KEGG
- CRNKL1 (crooked neck pre-mRNA splicing factor 1): TAS PMID:23742842; IEA from KEGG
- CTNNBL1 (catenin beta like 1): TAS PMID:23742842; IEA from KEGG
- CWC15: TAS PMID:23742842; IEA from KEGG
- DDX23 (DEAD-box helicase 23): TAS PMID:19239890; TAS PMID:23454554; IEA from KEGG
- DDX39B (DExD-box helicase 39B): TAS PMID:23454554; IEA from KEGG
- DDX42 (DEAD-box helicase 42): TAS PMID:17537823; IEA from KEGG
- DDX46 (DEAD-box helicase 46): TAS PMID:23454554; IEA from KEGG
- DHX15 (DEAH-box helicase 15): TAS PMID:23454554; IEA from KEGG
- DHX16 (DEAH-box helicase 16): TAS PMID:23454554; IEA from KEGG
- DHX38 (DEAH-box helicase 38): TAS PMID:23454554; IEA from KEGG
- DHX8 (DEAH-box helicase 8): TAS PMID:23454554; IEA from KEGG
- EFTUD2 (elongation factor Tu GTP binding domain containing 2): TAS PMID:23454554; TAS PMID:23592432; IEA from KEGG
- EIF4A3 (eukaryotic translation initiation factor 4A3): TAS PMID:15145352; IEA from KEGG
- HNRNPA0 (heterogeneous nuclear ribonucleoprotein A0): TAS PMID:17537823
- HNRNPA1 (heterogeneous nuclear ribonucleoprotein A1): TAS PMID:17537823; TAS PMID:19239890; IEA from KEGG
- HNRNPA2B1 (heterogeneous nuclear ribonucleoprotein A2/B1): TAS PMID:17537823
- HNRNPA3 (heterogeneous nuclear ribonucleoprotein A3): TAS PMID:17537823; TAS PMID:19239890; IEA from KEGG
- HNRNPAB (heterogeneous nuclear ribonucleoprotein A/B): TAS PMID:17537823
- HNRNPC (heterogeneous nuclear ribonucleoprotein C): TAS PMID:17537823; TAS PMID:19239890; IEA from KEGG
- HNRNPD (heterogeneous nuclear ribonucleoprotein D): TAS PMID:17537823
- HNRNPH1 (heterogeneous nuclear ribonucleoprotein H1): TAS PMID:17537823
- HNRNPH3 (heterogeneous nuclear ribonucleoprotein H3): TAS PMID:17537823
- HNRNPK (heterogeneous nuclear ribonucleoprotein K): TAS PMID:17537823; TAS PMID:19239890; IEA from KEGG
- HNRNPL (heterogeneous nuclear ribonucleoprotein L): TAS PMID:17537823
- HNRNPM (heterogeneous nuclear ribonucleoprotein M): TAS PMID:17537823; TAS PMID:19239890; IEA from KEGG
- HNRNPR (heterogeneous nuclear ribonucleoprotein R): TAS PMID:17537823
- HNRNPU (heterogeneous nuclear ribonucleoprotein U): TAS PMID:17537823; TAS PMID:19239890; IEA from KEGG
- HSPA8 (heat shock protein family A (Hsp70) member 8): TAS PMID:23742842; IEA from KEGG
- ISY1: TAS PMID:23742842; IEA from KEGG
- LSM2 (LSM2 homolog, U6 small nuclear RNA and mRNA degradation associated): TAS PMID:17537823; TAS PMID:19239890; IEA from KEGG
- LSM3 (LSM3 homolog, U6 small nuclear RNA and mRNA degradation associated): TAS PMID:17537823; TAS PMID:19239890; IEA from KEGG
- LSM4 (LSM4 homolog, U6 small nuclear RNA and mRNA degradation associated): TAS PMID:17537823; TAS PMID:19239890; IEA from KEGG
- LSM5 (LSM5 homolog, U6 small nuclear RNA and mRNA degradation associated): TAS PMID:17537823; TAS PMID:19239890; IEA from KEGG
- LSM6 (LSM6 homolog, U6 small nuclear RNA and mRNA degradation associated): TAS PMID:17537823; TAS PMID:19239890; IEA from KEGG
- LSM7 (LSM7 homolog, U6 small nuclear RNA and mRNA degradation associated): TAS PMID:17537823; TAS PMID:19239890; IEA from KEGG
- LSM8 (LSM8 homolog, U6 small nuclear RNA associated): TAS PMID:17537823; TAS PMID:19239890; IEA from KEGG
- MAGOHB (mago homolog B, exon junction complex subunit): TAS PMID:15145352; IEA from KEGG
- MBNL1 (muscleblind like splicing regulator 1): TAS PMID:23498935
- PLRG1 (pleiotropic regulator 1): TAS PMID:23742842; IEA from KEGG
- PNN (pinin, desmosome associated protein): TAS PMID:15145352
- PPIE (peptidylprolyl isomerase E): TAS PMID:18544344; TAS PMID:23742842; IEA from KEGG
- PPIG (peptidylprolyl isomerase G): TAS PMID:18544344
- PPIH (peptidylprolyl isomerase H): TAS PMID:18544344; IEA from KEGG
- PPIL1 (peptidylprolyl isomerase like 1): TAS PMID:18544344; TAS PMID:23742842; IEA from KEGG
- PPIL2 (peptidylprolyl isomerase like 2): TAS PMID:18544344
- PPIL3 (peptidylprolyl isomerase like 3): TAS PMID:18544344
- PRPF18 (pre-mRNA processing factor 18): TAS PMID:24452469; IEA from KEGG
- PRPF19 (pre-mRNA processing factor 19): TAS PMID:23742842; IEA from KEGG
- PRPF3 (pre-mRNA processing factor 3): TAS PMID:19239890; IEA from KEGG
- PRPF31 (pre-mRNA processing factor 31): TAS PMID:19239890; IEA from KEGG
- PRPF4 (pre-mRNA splicing tri-snRNP complex factor PRPF4): TAS PMID:19239890; IEA from KEGG
- PRPF6 (pre-mRNA processing factor 6): TAS PMID:19239890; IEA from KEGG
- PRPF8 (pre-mRNA processing factor 8): TAS PMID:23592432; IEA from KEGG
- PTBP1 (polypyrimidine tract binding protein 1): TAS PMID:23385723
- PTBP2 (polypyrimidine tract binding protein 2): TAS PMID:23498935
- QKI (QKI, KH domain containing RNA binding): TAS PMID:23385723
- RBM22 (RNA binding motif protein 22): TAS PMID:23742842; IEA from KEGG
- RBM8A (RNA binding motif protein 8A): TAS PMID:15145352; IEA from KEGG
- RBMX (RNA binding motif protein X-linked): TAS PMID:17537823; TAS PMID:19239890; IEA from KEGG
- RNPS1 (RNA binding protein with serine rich domain 1): TAS PMID:15145352
- SART3: TAS PMID:23592432
- SF1 (splicing factor 1): TAS PMID:19239890
- SF3A1 (splicing factor 3a subunit 1): TAS PMID:17537823; IEA from KEGG
- SF3A2 (splicing factor 3a subunit 2): TAS PMID:17537823; IEA from KEGG
- SF3A3 (splicing factor 3a subunit 3): TAS PMID:17537823; IEA from KEGG
- SF3B1 (splicing factor 3b subunit 1): TAS PMID:17537823; IEA from KEGG
- SF3B2 (splicing factor 3b subunit 2): TAS PMID:17537823; IEA from KEGG
- SF3B3 (splicing factor 3b subunit 3): TAS PMID:17537823; IEA from KEGG
- SF3B4 (splicing factor 3b subunit 4): TAS PMID:17537823; IEA from KEGG
- SF3B5 (splicing factor 3b subunit 5): TAS PMID:17537823; IEA from KEGG
- SF3B6 (splicing factor 3b subunit 6): TAS PMID:17537823; IEA from KEGG
- SLU7: TAS PMID:24452469; IEA from KEGG
- SNRNP200 (small nuclear ribonucleoprotein U5 subunit 200): TAS PMID:23454554; TAS PMID:23592432; IEA from KEGG
- SNRNP70 (small nuclear ribonucleoprotein U1 subunit 70): TAS PMID:23592432; IEA from KEGG
- SNRPA (small nuclear ribonucleoprotein polypeptide A): TAS PMID:23592432; IEA from KEGG
- SNRPA1 (small nuclear ribonucleoprotein polypeptide A'): TAS PMID:17537823; IEA from KEGG
- SNRPB (small nuclear ribonucleoprotein polypeptides B and B1): TAS PMID:17537823; TAS PMID:19239890; IEA from KEGG
- SNRPB2 (small nuclear ribonucleoprotein polypeptide B2): TAS PMID:17537823; IEA from KEGG
- SNRPC (small nuclear ribonucleoprotein polypeptide C): TAS PMID:23592432; IEA from KEGG
- SNRPD1 (small nuclear ribonucleoprotein D1 polypeptide): TAS PMID:17537823; TAS PMID:19239890; IEA from KEGG
- SNRPD2 (small nuclear ribonucleoprotein D2 polypeptide): TAS PMID:17537823; TAS PMID:19239890; IEA from KEGG
- SNRPD3 (small nuclear ribonucleoprotein D3 polypeptide): TAS PMID:17537823; TAS PMID:19239890; IEA from KEGG
- SNRPE (small nuclear ribonucleoprotein polypeptide E): TAS PMID:17537823; TAS PMID:19239890; IEA from KEGG
- SNRPF (small nuclear ribonucleoprotein polypeptide F): TAS PMID:17537823; TAS PMID:19239890; IEA from KEGG
- SNRPG (small nuclear ribonucleoprotein polypeptide G): TAS PMID:17537823; TAS PMID:19239890; IEA from KEGG
- SNU13 (small nuclear ribonucleoprotein 13): TAS PMID:19239890; IEA from KEGG
- SNW1 (SNW domain containing 1): TAS PMID:23742842; IEA from KEGG
- SRRM1 (serine and arginine repetitive matrix 1): TAS PMID:15145352; TAS PMID:17537823
- SRRM2 (serine/arginine repetitive matrix 2): TAS PMID:17537823
- SRRM4 (serine/arginine repetitive matrix 4): TAS PMID:23498935
- SRSF1 (serine and arginine rich splicing factor 1): TAS PMID:17537823; TAS PMID:19239890; IEA from KEGG
- SRSF10 (serine and arginine rich splicing factor 10): TAS PMID:17537823; TAS PMID:19239890; IEA from KEGG
- SRSF11 (serine and arginine rich splicing factor 11): TAS PMID:17537823
- SRSF12 (serine and arginine rich splicing factor 12): TAS PMID:17537823
- SRSF2 (serine and arginine rich splicing factor 2): TAS PMID:17537823; IEA from KEGG
- SRSF3 (serine and arginine rich splicing factor 3): TAS PMID:17537823; TAS PMID:19239890; IEA from KEGG
- SRSF4 (serine and arginine rich splicing factor 4): TAS PMID:17537823; TAS PMID:19239890; IEA from KEGG
- SRSF5 (serine and arginine rich splicing factor 5): TAS PMID:17537823; TAS PMID:19239890; IEA from KEGG
- SRSF6 (serine and arginine rich splicing factor 6): TAS PMID:17537823; TAS PMID:19239890; IEA from KEGG
- SRSF7 (serine and arginine rich splicing factor 7): TAS PMID:17537823; TAS PMID:19239890; IEA from KEGG
- SRSF9 (serine and arginine rich splicing factor 9): TAS PMID:17537823; TAS PMID:19239890; IEA from KEGG
- SYF2 (SYF2 pre-mRNA splicing factor): TAS PMID:23742842; IEA from KEGG
- SYNCRIP (synaptotagmin binding cytoplasmic RNA interacting protein): TAS PMID:17537823
- TIAL1 (TIA1 cytotoxic granule associated RNA binding protein like 1): TAS PMID:23385723
- TXNL4A (thioredoxin like 4A): TAS PMID:19239890; IEA from KEGG
- U2AF1 (U2 small nuclear RNA auxiliary factor 1): TAS PMID:19239890; IEA from KEGG
- U2AF2 (U2 small nuclear RNA auxiliary factor 2): TAS PMID:19239890; IEA from KEGG
- XAB2 (XPA binding protein 2): TAS PMID:23742842; IEA from KEGG

Genes annotated directly: IEA from KEGG (39):
HSPA1B, HSPA2, SRSF8, RBMXL1, PRPF38B, MAGOH, HNRNPA1L2, CDC40, U2SURP, WBP11, DDX5, HSPA1A, TRA2A, PRPF40B, ACIN1, RBM17, THOC3, TRA2B, PUF60, PHF5A, PRPF38A, SMNDC1, HSPA1L, RBM25, PRPF40A,
THOC1, PCBP1, NCBP2, SNRNP40, USP39, HSPA6, SNRNP27, SART1, THOC2, NCBP1, ZMAT2, CHERP, TCERG1, PQBP1

Pathway: spliceosome pathway
The spliceosome is a multimegadalton ribonucleoprotein complex that removes the exons to produce the mature mRNA, including several mature mRNAs from a single RNA transcript via alternative splicing. A complex assembly/disassembly  pathway mediates the two chemical steps of a splicing event.  lncRNAs are also frequently spliced.
Identifier: PW:0001073
Parent terms: is a mRNA maturation pathway; is a lncRNA maturation pathway
